# Abnormal thumb morphology

Organism: Homo sapiens
Source: Human Phenotype Ontology gene annotations
Further genes annotated only to more specific terms: 378

An abnormal structure of the first digit of the hand.

Genes with this phenotype in their diseases (41):
- SPART (spartin): Autosomal recessive spastic paraplegia type 20 (ORPHA:101000, occasional)
- SLX4 (SLX4 structure-specific endonuclease subunit): Fanconi anemia (ORPHA:84, very frequent)
- FANCB (FA complementation group B): Fanconi anemia (ORPHA:84, very frequent)
- FANCA (FA complementation group A): Fanconi anemia (ORPHA:84, very frequent)
- SHH (sonic hedgehog signaling molecule): Isolated radial hemimelia (ORPHA:93321, very frequent)
- OPA3 (outer mitochondrial membrane lipid metabolism regulator OPA3): Autosomal dominant optic atrophy and cataract (ORPHA:67036, occasional)
- SALL4 (spalt like transcription factor 4): Acro-renal-ocular syndrome (ORPHA:959, very frequent)
- FANCE (FA complementation group E): Fanconi anemia (ORPHA:84, very frequent)
- RUNX2 (RUNX family transcription factor 2): Cleidocranial dysplasia (ORPHA:1452, occasional)
- PALB2 (partner and localizer of BRCA2): Fanconi anemia (ORPHA:84, very frequent)
- GDF5 (growth differentiation factor 5): Fibular aplasia-complex brachydactyly syndrome (ORPHA:2639, very frequent)
- FANCG (FA complementation group G): Fanconi anemia complementation group G (OMIM:614082); Fanconi anemia (ORPHA:84, very frequent)
- SMOC1 (SPARC related modular calcium binding 1): Microphthalmia with limb anomalies (ORPHA:1106, frequent)
- ACVR1 (activin A receptor type 1): Fibrodysplasia ossificans progressiva (ORPHA:337, frequent)
- XRCC2 (X-ray repair cross complementing 2): Fanconi anemia (ORPHA:84, very frequent)
- FANCC (FA complementation group C): Fanconi anemia (ORPHA:84, very frequent)
- MED12 (mediator complex subunit 12): FG syndrome type 1 (ORPHA:93932, occasional)
- LMBR1 (limb development membrane protein 1): Isolated radial hemimelia (ORPHA:93321, very frequent)
- FANCM (FA complementation group M): Fanconi anemia (ORPHA:84, very frequent)
- RAD51 (RAD51 recombinase): Fanconi anemia (ORPHA:84, very frequent)
- FGFR2 (fibroblast growth factor receptor 2): Lacrimoauriculodentodigital syndrome (ORPHA:2363, occasional)
- FIBP (FGF1 intracellular binding protein): Tall stature-intellectual disability-renal anomalies syndrome (ORPHA:500095, occasional)
- FAAP100 (FA core complex associated protein 100): Fanconi anemia (ORPHA:84, very frequent)
- FANCL (FA complementation group L): Fanconi anemia (ORPHA:84, very frequent)
- FGF10 (fibroblast growth factor 10): Lacrimoauriculodentodigital syndrome (ORPHA:2363, occasional)
- SF3B4 (splicing factor 3b subunit 4): Nager acrofacial dysostosis (OMIM:154400, 10/10)
- CLIC2 (CLIC family member 2): X-linked intellectual disability-cardiomegaly-congestive heart failure syndrome (ORPHA:324410, frequent)
- FANCI (FA complementation group I): Fanconi anemia (ORPHA:84, very frequent)
- MAD2L2 (mitotic arrest deficient 2 like 2): Fanconi anemia (ORPHA:84, very frequent)
- RFWD3 (ring finger and WD repeat domain 3): Fanconi anemia (ORPHA:84, very frequent)
- FANCD2 (FA complementation group D2): Fanconi anemia (ORPHA:84, very frequent)
- RAD51C (RAD51 paralog C): Fanconi anemia (ORPHA:84, very frequent)
- FANCF (FA complementation group F): Fanconi anemia (ORPHA:84, very frequent)
- BRCA2 (BRCA2 DNA repair associated): Fanconi anemia (ORPHA:84, very frequent)
- UBE2T (ubiquitin conjugating enzyme E2 T): Fanconi anemia (ORPHA:84, very frequent)
- ERCC4 (ERCC excision repair 4, endonuclease catalytic subunit): Fanconi anemia (ORPHA:84, very frequent)
- BMPR1B (bone morphogenetic protein receptor type 1B): Fibular aplasia-complex brachydactyly syndrome (ORPHA:2639, very frequent)
- FGFR3 (fibroblast growth factor receptor 3): Lacrimoauriculodentodigital syndrome (ORPHA:2363, occasional)
- SIN3A (SIN3 transcription regulator family member A): 15q24 microdeletion syndrome (ORPHA:94065, occasional)
- BRIP1 (BRCA1 interacting DNA helicase 1): Fanconi anemia (ORPHA:84, very frequent)
- BRCA1 (BRCA1 DNA repair associated): Fanconi anemia (ORPHA:84, very frequent)

Genes in whose patients this phenotype was looked for and not seen (1):
- FGFR3 : lacrimoauriculodentodigital syndrome 2 (OMIM:620192, 0/3)

Identifier: HP:0001172
Synonyms: Abnormality of the thumb; Abnormality of the thumbs; Thumb deformity
Parent terms: is a Abnormal finger morphology
Child terms with annotated genes: Preaxial hand polydactyly (62); Adducted thumb (105); Abnormality of thumb epiphysis (3); Thumb contracture (7); Aplasia/Hypoplasia of the thumb (156); Abnormality of thumb phalanx (216); Deviation of the thumb (60); Long thumb (8)
